# Carcinoma, Basal Cell

Organism: Homo sapiens
Source: Enrichr library PhenGenI Association 2021
Set type: genes mapped to variants associated with a trait
Resource: https://www.ncbi.nlm.nih.gov/gap/phegeni

Genes (66):
- ADAMTS14 (ADAM metallopeptidase with thrombospondin type 1 motif 14)
- ARPC3P5 (actin related protein 2/3 complex subunit 3 pseudogene 5)
- BRIP1 (BRCA1 interacting DNA helicase 1)
- CASC15 (cancer susceptibility 15)
- CASP8 (caspase 8)
- CCR12P (C-C motif chemokine receptor 12, pseudogene)
- CDKN2B-AS1 (CDKN2B and CDKN2A antisense cis and trans regulatory RNA 1)
- CLPTM1L (CLPTM1 like)
- CSMD1 (CUB and Sushi multiple domains 1)
- CUX1 (cut like homeobox 1)
- CYRIA (CYFIP related Rac1 interactor A)
- DTNBP1 (dystrobrevin binding protein 1)
- EXOC2 (exocyst complex component 2)
- FLACC1 (flagellum associated containing coiled-coil domains 1)
- FOXP1 (forkhead box P1)
- FTH1P2 (ferritin heavy chain 1 pseudogene 2)
- FTH1P5 (ferritin heavy chain 1 pseudogene 5)
- GRXCR1 (glutaredoxin and cysteine rich domain containing 1)
- HERC2 (HECT and RLD domain containing E3 ubiquitin protein ligase 2)
- HLA-B (major histocompatibility complex, class I, B)
- HMGB3P4 (high mobility group box 3 pseudogene 4)
- IRF4 (interferon regulatory factor 4)
- ISCA1P2 (iron-sulfur cluster assembly 1 pseudogene 2)
- KRT5 (keratin 5)
- LINC-PINT (long independently transcribed non-coding RNA, p53 induced transcript)
- LINC00111 (long independently transcribed non-coding RNA 111)
- LINC00709 (long independently transcribed non-coding RNA 709)
- LINC01111 (long independently transcribed non-coding RNA 1111)
- LOC102725019
- LPP (LIM domain containing preferred translocation partner in lipoma)
- LSM1P1 (LSM1 pseudogene 1)
- LSM3P2 (LSM3 pseudogene 2)
- MC1R (melanocortin 1 receptor)
- MIR3939 (microRNA 3939)
- MIR492 (microRNA 492)
- MIR6891 (microRNA 6891)
- MRPL9P1 (mitochondrial ribosomal protein L9 pseudogene 1)
- MYCN (MYCN proto-oncogene, bHLH transcription factor)
- MYL10 (myosin light chain 10)
- NACA2 (nascent polypeptide associated complex subunit alpha 2)
- NEU1 (neuraminidase 1)
- PADI6 (peptidyl arginine deiminase 6)
- PLIN3 (perilipin 3)
- PRF1 (perforin 1)
- RALY (RALY heterogeneous nuclear ribonucleoprotein)
- RCC2 (regulator of chromosome condensation 2)
- RGS22 (regulator of G protein signaling 22)
- RNA5SP299 (RNA, 5S ribosomal pseudogene 299)
- RNASET2 (ribonuclease T2)
- RPL31P42 (ribosomal protein L31 pseudogene 42)
- RPS15AP20 (ribosomal protein S15a pseudogene 20)
- RPS2P21 (ribosomal protein S2 pseudogene 21)
- RPS5P5 (RPS5 pseudogene 5)
- SLC45A2 (solute carrier family 45 member 2)
- SLK (STE20 like kinase)
- SNORD52 (small nucleolar RNA, C/D box 52)
- STK35 (serine/threonine kinase 35)
- STN1 (STN1 subunit of CST complex)
- TGM3 (transglutaminase 3)
- TICAM1 (TIR domain containing adaptor molecule 1)
- TMPRSS2 (transmembrane serine protease 2)
- TNS3 (tensin 3)
- TP53 (tumor protein p53)
- TYR (tyrosinase)
- ZBTB10 (zinc finger and BTB domain containing 10)
- ZNF365 (zinc finger protein 365)
